Organism: Pseudomonas aeruginosa PAO1
Source: Gene Ontology annotations
Aspect: molecular function
Evidence codes: EXP inferred from experiment; IEA electronic annotation

Genes annotated directly (1):
- PA0099 (hypothetical protein): enables, EXP PMID:30455305; IEA

GO term: deoxyribonuclease I activity
Catalysis of the endonucleolytic cleavage of DNA to 5'-phosphodinucleotide and 5'-phosphooligonucleotide end products.
Identifier: GO:0004530
Parent terms: is a DNA endonuclease activity, producing 5'-phosphomonoesters
